hsa-miR-28-3p
Homo sapiens, Harmonizome dataset TargetScan Predicted Nonconserved microRNA Targets

Link: http://www.targetscan.org/cgi-bin/targetscan/vert_70/targetscan.cgi?mirg=hsa-miR-28-3p
Set type: microRNA
Association: target gene-microRNA associations predicted using nonconserved miRNA seed sequences
Measurement: association by computational motif search

Genes (235):
ARSJ, CEP120, HNRNPA0, FCRL1, AMBN, SYCP2, CHRNA5, FRMD7, DACT3, SLC26A3, RUFY3, TRMT2B, NAA15, GK, SRXN1, MGP, RSBN1L, BCCIP, FSAF1, GNPDA1, CCDC40, MTFR1, ADAM17, RSPO3, QRSL1,
STAU2, TRIM59, RAPGEF4, MAP9, PASD1, DNAJA2, LAMP2, DESI1, NHLRC3, AGBL1, SNAP29, ROR1, SLF2, ELAC2, PNLIPRP3, PSMC2, SNAP25, NUFIP1, ACAP2, KLHL42, SLC47A1, SAXO6, CNGB1, DPH5, TMEM232,
ASPN, WASL, DEFB132, TMPRSS11A, MBL2, IGSF3, TBX22, RPL36A, MC2R, ERAP1, PFKFB2, MSI2, STK3, UCHL5, CTSK, SYT14, CDC50A, SACS, RPGRIP1L, MED13, BRWD3, TNFAIP1, SSX2IP, ANKRD46, TPO,
SLC44A1, NAIP, PAPOLB, ACSL4, SUSD3, VCAN, ESM1, PDLIM5, LTB4R, MYLIP, AHCTF1, KIT, LATS2, MRGBP, MIB1, CENPQ, HS2ST1, UBE2V2, PARP14, SLC35E3, CFAP61, GLB1L3, ADAM12, LOC400736, ABCB5,
KLHDC1, PRAMEF14, UBE4A, KANK4, ANKRD1, P2RY14, CNKSR2, TANK, ICOS, SINHCAF, POLR1D, ULBP1, RP2, NEK4, ZMPSTE24, INTS8, PARPBP, SYTL4, VIM, ELOVL7, BMS1, PLCD3, AQP4, SPRTN, SASH1,
PARS2, DORIP1, SORCS1, MESD, CD274, LRP11, RNF168, PLPPR1, CFAP300, OSTC, PARL, PLSCR1, RGN, HYCC2, EPB41L5, RRS1, DPH6, CSNK1A1, DIDO1, DCLRE1C, ATXN7L1, GCLM, EIF1AY, SKIC3, BLTP3A,
CHODL, PDE7A, OSGIN2, ZNF184, RND3, RNF182, ARHGAP12, NME1, SREK1, ST20-MTHFS, TGIF1, MRPS14, RAPGEF6, NARS2, CFAP418, COL24A1, SPRY3, PNLIP, THAP2, ZFYVE21, PPP3R2, MTHFS, IMPA1, LRCH2, SRFBP1,
ATP6V1G1, CSNK1A1L, UBE2H, TM2D2, ZCCHC13, FAM217B, FAS, ITPR3, LIN28B, PIK3CG, TRUB1, BTBD1, ATP11C, SLC35F6, PCSK6, FIGNL1, NWD1, PPP1R15B, PTPN22, BMPR1A, RMI1, CCDC39, ACSS3, GPRASP3, VAMP7,
SRP14, PABIR1, SAMTOR, SEMA6D, OLFM4, OFD1, SHROOM2, CTBS, THEMIS, AARD, STEAP2, PIP5K1B, EPHB2, CACHD1, DSEL, TCAIM, SLC39A8, DAZ2, DAZ1, DMD, ARFGEF3, DAZ4, TMEM33, SIX4, DAZ3,
PMPCB, TMEM220, HELLS, MAP1B, TBC1D19, ADSS2, CSTF2T, CGGBP1, FREM1, HMGCR
